microRNA set: PSMC4
Species: Homo sapiens
Database: miEAA, miRTarBase mature

microRNAs (25):
- hsa-miR-26b-5p
- hsa-miR-1827
- hsa-miR-4768-3p
- hsa-miR-4649-3p
- hsa-miR-3929
- hsa-miR-331-3p
- hsa-miR-877-3p
- hsa-miR-15a-5p
- hsa-miR-7160-5p
- hsa-miR-222-3p
- hsa-miR-4722-5p
- hsa-miR-940
- hsa-miR-5690
- hsa-miR-6884-5p
- hsa-miR-7977
- hsa-miR-6811-3p
- hsa-miR-485-5p
- hsa-miR-4478
- hsa-miR-6771-5p
- hsa-miR-6893-5p
- hsa-miR-133a-3p
- hsa-miR-6808-5p
- hsa-miR-665
- hsa-miR-6746-5p
- hsa-miR-4281
